MSaapaa
Caenorhabditis elegans, Alliance of Genome Resources curated wild-type expression

embryonic cell

Identifier: WBbt:0005902
Parent terms: is a embryonic cell

Genes expressed here (5):
- hlh-2 (Helix-loop-helix protein hlh-2): (Nematoda Life Stage, immunohistochemistry) PMID:9187144
- elt-6 (Transcription factor elt-6): (Nematoda Life Stage, in situ reporter) PMID:11532911
- pha-4 (Defective pharyngeal development protein 4): (Nematoda Life Stage, in situ reporter) PMID:18587405
- med-1 (GATA-type domain-containing protein): (Nematoda Life Stage, in situ reporter) PMID:11463373
- egl-18 (Putative transcription factor egl-18): (Nematoda Life Stage, in situ reporter) PMID:11532911
